Organism: Mus musculus
Source: MSigDB 2026.2.Mm, Mammalian Phenotype Ontology

Members (12):
- Umod (uromodulin)
- Ace (angiotensin I converting enzyme)
- Ptgis (prostaglandin I2 (prostacyclin) synthase)
- Bmp7 (bone morphogenetic protein 7)
- Aprt (adenine phosphoribosyl transferase)
- Fas (Fas cell surface death receptor)
- Ret (ret proto-oncogene)
- Nphs1 (nephrosis 1, nephrin)
- Nos3 (nitric oxide synthase 3, endothelial cell)
- Arhgap35 (Rho GTPase activating protein 35)
- Nphp3 (nephronophthisis 3 (adolescent))
- Mks1 (MKS transition zone complex subunit 1)

Set: MP_DILATED_RENAL_GLOMERULAR_CAPSULE
stretched or widened aperture of the expanded beginning of a nephron that contains the glomerulus
Exact source: MP:0003670
